Organism: Homo sapiens
Source: miEAA, miRPathDB GO Molecular function mature

microRNAs (2):
- hsa-miR-4310
- hsa-miR-7157-5p

microRNA set: chondroitin-glucuronate 5-epimerase activity
